GO term: peroxisomal membrane
Species: Candida dubliniensis CD36
Database: Gene Ontology annotations
Description: The lipid bilayer surrounding a peroxisome.
Identifier: GO:0005778
Synonyms: peroxisome membrane
Parent terms: is a microbody membrane; part of peroxisome
Child terms with annotated genes: extrinsic component of intraperoxisomal membrane (1)
Aspect: cellular component
Evidence codes: IEA electronic annotation

Genes annotated directly (1):
- CD36_32460 (uncharacterized protein): located in, IEA

Further genes annotated to more specific terms (1):
CD36_71770
